Set: PMC3245550__F2
Species: Homo sapiens
Database: Harmonizome dataset PFOCR Pathway Figure Associations 2024
Description: Arf Family G Proteins and their regulators: roles in membrane transport, development and disease (Pathway Figure Optical Character Recognition, )
Study: PMC3245550
Link: https://pfocr.wikipathways.org/figures/PMC3245550__F2.html
Set type: pathway
Association: protein-pathway associations extracted from figures in published literature
Measurement: association by literature curation

Genes (8):
- GBF1 (golgi brefeldin A resistant guanine nucleotide exchange factor 1)
- ASAP1 (ArfGAP with SH3 domain, ankyrin repeat and PH domain 1)
- ARF5 (ARF GTPase 5)
- ARF4 (ARF GTPase 4)
- CAPS (calcyphosine)
- ARL1 (ARF like GTPase 1)
- ARF1 (ARF GTPase 1)
- ARF3 (ARF GTPase 3)
